regulation of JNK cascade (GO:0046328)
Mus musculus, miEAA, GO Annotations indirect mature

microRNAs (46):
mmu-let-7b-5p mmu-miR-1199-5p mmu-miR-129-5p mmu-miR-133a-3p mmu-miR-136-5p mmu-miR-149-5p mmu-miR-15a-5p mmu-miR-17-5p mmu-miR-181a-5p mmu-miR-1a-3p mmu-miR-219a-5p mmu-miR-21a-5p mmu-miR-223-3p mmu-miR-26a-5p mmu-miR-296-3p mmu-miR-298-5p mmu-miR-3069-3p mmu-miR-3088-3p mmu-miR-3095-3p mmu-miR-3095-5p mmu-miR-30a-5p mmu-miR-30c-5p mmu-miR-30d-5p mmu-miR-30e-5p mmu-miR-324-3p
mmu-miR-329-3p mmu-miR-340-5p mmu-miR-362-3p mmu-miR-362-5p mmu-miR-370-3p mmu-miR-378a-3p mmu-miR-425-5p mmu-miR-433-3p mmu-miR-466d-5p mmu-miR-466h-3p mmu-miR-466i-5p mmu-miR-466k mmu-miR-466l-5p mmu-miR-466q mmu-miR-5101 mmu-miR-541-5p mmu-miR-693-3p mmu-miR-742-3p mmu-miR-758-3p mmu-miR-7b-5p mmu-miR-9-5p
